Organism: Mus musculus
Source: singleCellBase
Tissue: Gastrocnemius muscle

Markers, PMID 31462499 (2):
Hist1h2ap, Mki67

Markers, PMID 31462499 (3):
- Ly6c2 (lymphocyte antigen 6 family memberC2)
- Ms4a4c (membrane-spanning 4-domains, subfamily A, member 4C)
- Plac8 (placenta-specific 8)

Markers, PMID 31462499 (3):
Pf4 Apoe Ccl6

Markers, PMID 31462499 (2):
H2-Ab1, H2-Eb1

Cell type: Myeloid cells, Gastrocnemius muscle
Subtypes: Myeloid1; Myeloid2; Myeloid3; Myeloid4
Papers: Neutrophils promote tumor resistance to radiation therapy
